GO term: 2-polyprenyl-6-hydroxyphenol methylase activity
Species: Escherichia coli K-12
Database: Gene Ontology annotations
Description: Catalysis of the reaction: a 3-(all-trans-polyprenyl)benzene-1,2-diol + S-adenosyl-L-methionine = a 2-methoxy-6-(all-trans-polyprenyl)phenol + H+ + S-adenosyl-L-homocysteine.
Identifier: GO:0102208
Parent terms: is a methyltransferase activity
Aspect: molecular function
Evidence codes: IEA electronic annotation

Genes annotated directly (1):
- ubiG (bifunctional 3-demethylubiquinone-8 3-O-methyltransferase and 2-octaprenyl-6-hydroxyphenol methylase): enables, IEA
